Organism: Xenopus laevis
Source: Gene Ontology annotations
Aspect: biological process
Evidence codes: IDA direct assay; ISS sequence or structural similarity

Genes annotated directly (2):
- fbxo5.L (F-box protein 5 L homeolog): acts upstream of or within, ISS
- fbxo5.S (F-box protein 5 S homeolog): acts upstream of or within, IDA PMID:11389834

Further genes annotated to more specific terms (11):
- bub1b.L (BUB1B, mitotic checkpoint serine/threonine kinase L homeolog)
- spdl1.S (spindle apparatus coiled-coil protein 1 S homeolog)
- mad1l1.L (mitotic arrest deficient 1 like 1 L homeolog)
- tpr.S (translocated promoter region, nuclear basket protein S homeolog)
- atm.L (ATM serine/threonine kinase L homeolog)
- zwilch.S (zwilch kinetochore protein S homeolog)
- bub1.L (BUB1 mitotic checkpoint serine/threonine kinase L homeolog)
- znf207.S (zinc finger protein 207 S homeolog)
- kntc1.L (kinetochore associated 1 L homeolog)
- zw10.L (zw10 kinetochore protein L homeolog)
- spdl1.L (spindle apparatus coiled-coil protein 1 L homeolog)

GO term: negative regulation of mitotic metaphase/anaphase transition
Any process that stops, prevents, or reduces the frequency, rate or extent of the cell cycle process in which a cell progresses from metaphase to anaphase during mitosis, triggered by the activation of the anaphase promoting complex by Cdc20/Sleepy homolog which results in the degradation of Securin.
Identifier: GO:0045841
Synonyms: down regulation of mitotic metaphase/anaphase transition; down-regulation of mitotic metaphase/anaphase transition; downregulation of mitotic metaphase/anaphase transition
Parent terms: is a regulation of mitotic metaphase/anaphase transition; is a negative regulation of mitotic nuclear division; is a negative regulation of mitotic cell cycle phase transition; is a negative regulation of metaphase/anaphase transition of cell cycle; is a negative regulation of mitotic sister chromatid separation
Regulates: negatively regulates metaphase/anaphase transition of mitotic cell cycle
Child terms with annotated genes: mitotic spindle assembly checkpoint signaling (11)
